Organism: Homo sapiens
Source: Enrichr library Rare Diseases AutoRIF Gene Lists
Set type: genes associated with a disease
Resource: https://amp.pharm.mssm.edu/geneshot/

Genes (104):
ACE ACR ADA AGA AHR ANG ARC BAD BAX BCR C2 C3 C5 CAD CASP1 CASP3 CBLIF CCL2 CCR6 CCR7 CD14 CD163 CD27 CD4 CD40
CD44 CD69 CD80 CD86 CFP CRP CXCL10 CXCR3 DBT DHFR DST EGFR EMB FAS FOXP3 FURIN GAN GLA HLA-A HLA-DRB1 HP IFNG IL10 IL17A IL17C
IL1B IL4 IL6 INHA KIT KLRG1 LPA LTB MAG MAL MALL MARCO MIP MPG MSC MTOR MYD88 NAT2 NLRP3 NODAL NOS2 NPS NTM PAH PALM
PDF POLE POR RAN REN RHO RPSA SARS1 SMS SP4 SRI STAT3 TAT TF TG TGFB1 TLE5 TLR1 TLR2 TLR4 TLR9 TNF TOP2A TST TYR
UBC VDR VIP VIT

Gene list: Tuberculosis
